GO term: beta-N-acetylhexosaminidase complex
Species: Macaca mulatta
Database: Gene Ontology annotations
Description: A protein complex which is capable of beta-N-acetylhexosaminidase activity.
Identifier: GO:1905379
Parent terms: is a catalytic complex
Aspect: cellular component
Evidence codes: IEA electronic annotation

Genes annotated directly (2):
- HEXB (hexosaminidase subunit beta): part of, IEA
- HEXA (hexosaminidase subunit alpha): part of, IEA
